5-aminolevulinic acid transmembrane transporter activity
Sus scrofa, Gene Ontology annotations

Enables the transfer of 5-aminolevulinic acid from one side of a membrane to the other.

Identifier: GO:0140485
Parent terms: is a monocarboxylic acid transmembrane transporter activity; is a amino acid transmembrane transporter activity
Aspect: molecular function
Evidence codes: IEA electronic annotation

Genes annotated directly (1):
- TSPO2 (translocator protein 2): enables, IEA
